hypoxanthine metabolic process
Arabidopsis thaliana, Gene Ontology annotations

The chemical reactions and pathways involving hypoxanthine, 6-hydroxy purine, an intermediate in the degradation of adenylate. Its ribonucleoside is known as inosine and its ribonucleotide as inosinate.

Identifier: GO:0046100
Synonyms: hypoxanthine metabolism
Parent terms: is a purine nucleobase metabolic process
Aspect: biological process
Evidence codes: IBA biological aspect of ancestor; IDA direct assay

Genes annotated directly (1):
- HGPT (Hypoxanthine-guanine phosphoribosyltransferase): acts upstream of or within, IDA PMID:17635220 | involved in, IBA
